# rno-miR-200a-3p

Organism: Rattus norvegicus
Source: miRDB v6.0
Method: targets predicted by MirTarget, scored from 50 to 100; a score above 80 is most likely real

Predicted targets, score 80 to 90 (85):
Cyp2j3, Aqp6, Epha2, Dusp3, Shmt2, Tgfb2, Ube3a, Radx, Abhd18, Gon7, Aco1, Slain2, Gp1ba, Stimate, Ctnnd2, Dusp7, Rarb, Atxn1, Cdk13, Itga6, Ywhag, Map3k7, Ctnnal1, Ebpl, Tra2b,
Tmem168, Gpc2, Vangl2, Stxbp1, Arpc5, Siglecf, Ppt2, H2az1, Pdgfra, Zfp644, Cdc7, Cdc25a, Msantd4, Rims1, Mnx1, Adpgk, Larp6, Nudcd1, Gls, Lhfpl6, Zc3h6, Tmed5, Grb2, Yaf2, Ppp1r15b,
Pkn2, Rnmt, Calcr, Ldlrad4, Ikzf5, C9h2orf69, Hipk1, Rnf145, Ipmk, Slc6a9, Ppfia1, Foxj3, Rtn4rl1, Atp6v1a, C1h6orf120, Cyp26b1, Adgrb3, Pcdhb6, Ctag2, Slc19a2, Mthfs, Gata6, Pitx2, Dolpp1, Urgcp,
Ulk2, Rsad2, Ca5b, Leng8, Ythdf2, Rev3l, Clasp2, Acot7, Dcun1d1, Cnr1

Predicted targets, score 90 to 100 (56):
Aldh1a1, Ankrd44, Astn1, Brd3, Ccne2, Cdc14a, Cdk8, Crebrf, Ctsm, Dcp2, Dr1, Dstyk, Edem1, Elavl2, Fbxo5, Foxa2, Hmg20a, Hnrnpf, Ifnar1, Klf12, Klf6, Lypla1, Magee2, Map7d1, Mgarp,
Mindy3, Mpped2, Myadm, Mybl1, Myh10, Myt1l, Nkd1, Nr3c1, Pals2, Pcdh9, Pdk1, Pds5b, Peg3, Pik3cb, Ppm1l, Ranbp6, Rheb, S100a3, Sacm1l, Shroom2, Stag1, Taf12, Tcerg1, Thrb, Tiam1,
Tmem135, Tmem237, Tnrc6b, Trhde, Zeb1, Zfr
